Organism: Mus musculus
Source: Gene Ontology annotations
Aspect: biological process
Evidence codes: IMP mutant phenotype; ISO sequence orthology

Genes annotated directly (2):
- Pex1 (peroxisomal biogenesis factor 1): acts upstream of or within, ISO | involved in, ISO
- Pex13 (peroxisomal biogenesis factor 13): acts upstream of or within, IMP (occurs in fibroblast; occurs in embryo) PMID:16449325

GO term: microtubule-based peroxisome localization
The microtubule-based process in which a peroxisome is transported to, and/or maintained in, a specific location. A peroxisome is a small membrane-bounded organelle that uses dioxygen (O2) to oxidize organic molecules.
Identifier: GO:0060152
Synonyms: microtubule-based peroxisome localisation
Parent terms: is a microtubule-based process; is a peroxisome localization
